# SREBF1 (sterol regulatory element binding transcription factor 1) (part 1 of 2)

Organism: Homo sapiens
Source: GTRD 20.06
Method: at least one ChIP-seq meta-cluster of the factor in the promoter, -1000 to +100 bp from the transcription start site

Bound genes (4674):
EBP, HCFC1, CERS5, ZBTB21, CA11, JUP, ENSG00000272752, SNTB1, ENSG00000250061, ISG15, RNF141, ENSG00000196605, PCSK6, UBE2B, CLCN6, HIRA, DDX54, CAB39L, AL596094.1, FAM161A, TMEM60, PARPBP, MIR6790, GIPR, IFT54,
SERBP1, AC103952.1, HSF1, SFPQ, RTN4, SERPINA1, BRD2, ENSG00000230438, ENSG00000228918, KATNIP, KDM4B, DGAT2, SWT1, CARS1, BCRP2, CASC2, WDPCP, MOK, LNCOC1, DNAJA1, SUPV3L1, ADIPOR2, RFX2, U2AF2, RECQL5,
MIR4664, LONRF1, SLC35F6, RAD1, ATXN2L, RN7SKP175, BTN2A2, SLC19A2, AIDA, CHCHD2, UPF2, TMEM35B, CTNS, ZZEF1, CTNNA2, NDUFA11, HSD17B12, SMAD2, PSMA7, MAGEA12, AC016257.1, STK4, UBE2V1, PCBP1-AS1, SLC12A8,
CETN2, TMEM101, EFCAB12, MRPL18, ZNF140, STOML2, CHMP4B, PRR15, LMTK2, PLEKHB1, ENSG00000255292, PSMD9, RSPH14, PARD6G-AS1, TXNRD1, ENSG00000267059, PCNX4-DT, KIAA0513, EMC2, LAMTOR1, ENSG00000281010, VPS35L, ELN, ZNF691-DT, Z99572.1,
SERP1, FBXO25, PPP1CA, ENSG00000266933, SBNO1, PHPT1, ATP6AP1, DCTN4, ST6GAL1, THOC2, KCTD2, RNASEK, RAF1, NIPSNAP1, KANK2, PIP4P1, CEP83-DT, RAD51, TMPRSS9, ZNF195, EIF2AK3-DT, SRSF3, LINC00620, GNPTG, TATDN3,
AC145285.3, SPICE1, GNS, ELAPOR2, PPIL2, METTL22, CSNK2B, KCNQ1OT1, CES2, NAP1L4, ENSG00000272822, MIR4674, SNIP1, LUC7L, TBCD, PPP1R7, PVT1, MIR4258, COQ5, HYAL1, MYL12-AS1, MAP3K19, ZNF678, SLC35A5, SGSM3,
SQLE, ORC5, PISD, CALCOCO1, PPP1R37, PDS5A, EFHB, TMEM115, PYY, ATP6V1G2-DDX39B, ENSG00000264187, EIF4B, ENSG00000224579, EMC1, RAB5B, UBAC1, ERI2, RPL22, RIOK2, SMYD3, FOXRED1, RAET1K, PCYOX1L, FAM151B-DT, SRFBP1,
CCDC92, GPAM, ERCC4, APEX1, ICMT-DT, DARS1, YWHAQ, COPB2, RPL31, MAGI2-AS3, ARRDC3, KLF6, PIGH, PRMT5-DT, JRK, RNF121, LDLR, RAD54L, VMA12, ZFYVE19, WDR77, WBP11, AC009133.2, SPG21, SLX9,
HIVEP1, WDR93, CFAP96, IFT22, NSD3, PACC1, SNX11, TEDC1, TTC19, DRC9, SNORA13, TEFM, SLC25A32, NUDCD3, SPINK5, MCM3AP-AS1, LAMTOR2, MAFA, CANT1, INSIG2, DNAJC17, ELAVL1, DKKL1, ENSG00000258311, TMEM14C,
UBL5, NRAV, DAZAP1, NOS3, STAG1-DT, SNRPA, CXorf38, FGD5-AS1, CENPS-CORT, PARP2, CSRNP1, VARS1, SLC39A13, OTUD3, ROMO1, APTR, PRAP1, HIF1A, CCDC157, CCDC88B, RREB1, BBLN, WDR31, HDAC1, CKS1B,
KIF27, ENSG00000250508, WDR35-DT, SIRT5, SWSAP1, HDGFL2, HEXIM2, LYPLA2, PSCA, POLL, CTNNA1-AS1, PITPNM1, ZNF785, OTUB2, TEX10, PAPSS1, RAB18, PRKAR2B, HNRNPA3, SPRING1, CNNM2, TMEM248, SNORD42B, IFT81, ZNF276,
SCD, EHD1, RAP1GAP2, RHNO1, AC139530.1, LINC01703, RHBDD1, CCDC15, PDIK1L, KIF2A, GNB2, AMD1, MGST1, SF3A1, EYA3, DYNC2I2, SNHG32, TACR1-AS1, ENSG00000260430, GMPPA, ZFAND2A-DT, ZNF331, LRRC8A, LRGUK, ADAMTS10,
NPM1, GP1BB, UBE2D1, RALGAPA1, TMEM18-DT, AC069148.1, UNKL, CCDC25, AC083880.1, AL035427.1, AC084082.1, UPF1, C7orf57, PRPF38B, EEF1A1, DHCR24, ARL4A, ZNF232, PTPN7, MAP3K12, TP53I3, ENSG00000223813, TMEM50B, TUBG1, TNFRSF21,
TPR, MFN2, DAG1, NSDHL, ENSG00000224157, RNU1-38P, YIPF2, POMGNT2, AL592494.2, RNF32, MPC1, MIR7-3, SHARPIN, B3GALT4, SGTA, FBXL14, ZZZ3, PIK3IP1, PCGF2, ZNF74, SEC1P, RASIP1, PAK4, PCGF3-AS1, DNAJC1,
LINC01619, CENPQ, SNORA50C, HMGN2, HECTD3, MBTD1, LAMP1, VGF, ENSG00000237301, WDR7, SMIM29-AS1, MIR3190, IKBKB-DT, PIK3C2B, H4C3, IL10RB, DNM1, FIBCD1, ENSG00000233396, ARID4A, JPT2, ENSG00000215790, CAV1, AC090844.2, KRR1,
NDUFB1, BBS12, KIF9, RSU1, SNHG15, NFKB2, TMEM53, AC002310.4, PWWP2A, TMEM222, ENSG00000253959, IBA57-DT, BTBD3, EPM2A-DT, PAFAH2, AC009086.2, DCAF6, MTRFR, NUDT3, DCAF15, SNX25, TP53BP1, MIB2, PGRMC1, PIP5K1A,
CLN3, ENSG00000272645, AC074032.1, ZNF3, RNVU1-19, HNRNPUL2-BSCL2, RALY, CDIPTOSP, SPATA2, SLC25A53, XKR4-AS1, SLC36A1, SLC20A1, CLK3, GSK3B, ZC3H12A, NFATC2IP, MVK, WDR25, FAM110A, ZNF292, ZNF837, MEN1, GTF2H4, MTHFD1L,
TAFA2, NUDT7, CNOT10, CFAP77, DDX5, TRIM2, TMEM135, ADAP2, UVRAG, ENSG00000267395, hsa-mir-423, INTS6, RAB17-DT, EHMT2, MARK3, TUT1, BLOC1S3, AGBL5-AS1, CRTC3-AS1, KIAA0232, ENSG00000272277, TPM3, AC106028.2, FAM120B, POLR3K,
MRFAP1L2, POFUT2, AGBL5, CDR2-DT, C2CD2, THAP5, HEXA-AS1, PCSK6-AS1, COX17, SLC33A1, ARMC9, ATF4, AC006238.1, PPIL6, NEIL1, MGLL, MAP1LC3B, CENPT, PGF, PRAME, G3BP1, BMAL1, CLPX, ANAPC13, PDE6G,
ANKRD46, ACOT1, ATP5ME, SC5D, TRPC4AP, ENSG00000204060, HP1BP3, C10orf88, LINC02159, SAXO2, RIMS3, ENSG00000272556, TMED10, MCM4, TIGD4, ENSG00000240875, AURKA, TTBK1, DCBLD2, CPT1C, CDK9, PRAME-AS, ENSG00000273015, CREG1, SELENOW,
ENSG00000268790, VSIG10L, ARMH4, VAT1, SERTAD2, UFD1, VPS41, MPHOSPH9, PTGES2-DT, ETV2, PRR14, ZSWIM9, THTPA, NUF2, THUMPD3, RSAD2, ZMPSTE24, CYP4B1, SMIM20, MICA, RNF216, ZFHX3-AS1, NUTF2, MEGF9, CC2D1A,
STK4-DT, DDR1, SNX8, MLH1, DBI, NRP1, RPS10, IDH3B, NEK10, AZI2, EIF2B3, PRMT5, LINC01547, MYO1E, ENSG00000186301, ENSG00000271380, TTLL5, ZCCHC4, GNPDA1, RPL23AP79, CUL2, RPS21, NISCH, CNOT1, LACTB2,
SPAG16, PTPN18, ENSG00000249898, MYBL1, SAMD3, TMEM120A, ILRUN-AS1, TSSK3, PRR3, MGAT5B, PRP4K, SZRD1, PPP2R1A, HISLA, CDK5RAP3, PIN1, SLIRP, LINC00479, SYNE4, DYNLL1, MRPL20, PLPBP, STX6, TOP1, SFR1,
DCXR, EPG5, ENSG00000230952, PKN2, GRB7, ENSG00000262660, NDUFB10, SLC2A6, FAM78A, RPL36, RDH14, BZW1, KIF3B, ITSN1, ORMDL3, SREK1, FKBP3, CCNT2, CROCCP2, CHAF1A, UCHL5, ISG20L2, DPYSL2, MORN2, AC011498.1,
CHD2, USP2-AS1, MCEE, OGFR, ENSG00000261067, CFAP53, SYNRG, FAM86HP, LIAT1, LGALS8, LINC03014, MTMR14, AP2S1, MAPRE3, ZNF169, YIPF6, DCTPP1, OTOA, IPO7, SNORD26, AL358933.1, MFSD8, NUDT18, RNVU1-27, E4F1,
H2BC1, SOCS2, NFKBIB, GTF2E2, LRIF1, ABCE1, UQCC4, DCAF12, SCG3, CLK1, UBXN11, TMEM94, LNPK, TCEA2, SELENOH, PPP6R3, TFPT, BLM, TNKS, SNAI3-AS1, ZC3H3, PASK, SKAP2, PPP1R16A, RNVU1-2,
ZNRF1, ENSG00000226435, ENSG00000273432, LAMTOR4, BECN1, USP14, DEDD2, CDK2AP2, TAL1, IFT74-AS1, JADE1, RAB17, YKT6, ENSG00000229365, PLA2G6, VWA8, TOR1AIP2, HTT-AS, P4HA1, DHDDS, CIAPIN1, ALDH1A2, CFAP119, MYO9B, STX16,
ZSWIM3, H2AZ2, PEMT, ATF2, PSMD7, GPR108, SMARCA4, NIPBL, FBXW7, SRSF10, ADGRV1, ENSG00000279306, AC078846.1, HM13-AS1, CHD4, LURAP1L-AS1, ZFYVE26, TIPARP, GTF2H1, DDB1, CRTC2, CYB5R4, ARRDC2, E2F6, ENSG00000259080,
DAP3, CORO1C, TKFC, PHLPP1, WASHC5, RTL10, MPND, HSPA13, CMPK2, CCDC18, UTRN, ZSCAN9, RIT1, LINC02614, CCDC34, MYO18A, LOC127814295, MDH2, PMVK, SYT12, PANK3, ENSG00000247735, ZSWIM1, ENSG00000230866, BIRC2,
PPP2R5D, FBXO31, RDH11, ZNF219, SP6, ENSG00000228903, BNIP3L, HNRNPDL, MED28, ENSG00000283299, SLC45A4, SLCO4C1, PRMT1, RUFY2, CCNYL1, SEC11A, PAICS, PSME3, NF2, COMMD3-BMI1, ZCCHC8, H3-3B, TOR4A, MTCH1, USP9X,
DENND6A, ENSG00000254860, DPM3, AC010530.1, CCDC148, ATP5PO, WNK1, MON1B, NUSAP1, C1orf116, RNMT, ESYT2, DERL1, ZNF25, ENSG00000275645, ZNF57, LINC02603, KANSL3, ENSG00000206145, KIF1B, FADS2, IFT74, DNAAF10, ZSCAN30, SSC4D,
LSR, TRABD-AS1, ENSG00000197912, ARLN, ESPN, FOXJ3, SRF, BAG6, LOC124903031, NAT9, RHCE, IPO11, DEPDC7, ZFTRAF1, SNORD104, IGFBP1, LRRC46, WRNIP1, ZNF652, R3HDML-AS1, RN7SL444P, BAHCC1, SNORA16A, PAXIP1, CNOT2,
ENSG00000258325, PCLAF, KHDRBS1, ENSG00000264300, ROPN1L, TMEM87B, DNAAF1, EFCAB10, ENSG00000245910, CHP1, ENSG00000229766, SNORD15A, ALKBH1, DAZAP2, RPS27, AC005696.1, EXOSC3, SNORD25, RN7SKP114, ZNF184, GPHN, PIP4K2C, EIF4A3, UBALD1, CTPS1,
MEX3A, FRG1, PDXDC1, ZNF318, ENSG00000223768, ZHX1-C8orf76, ENSG00000271855, PPIP5K2, TLL2, YIF1A, CYC1, DDX39B-AS1, RBM28, TVP23B, PCBP2, AC008443.4, CLP1, ZNF354B, NUP153, CCSER2, LRRC37B, ZNF329, ZFYVE21, AC233992.3, ENSG00000257379,
TMED9, TSNAX, RIIAD1, MIR5588, TMEM42, IFT20, ENSG00000171570, PPP3R1, RNVU1-28, GFM1, VEGFA, LRBA, GIPC1, HYAL3, C11orf68, LRPAP1, IER5L, DNAJC6, RNH1, PSMB3, SNAP25-AS1, ENTR1, DCUN1D4, TMEM41B, PPP1R13L,
FIZ1, OTUB1, HPS5, FBXL12, TIMM13, OSCAR, GRK6, STYX, ALAS1, FEM1A, EFL1, NUDT2, PRICKLE3, ACSL1, ZFPM1, PCNX3, ME1, NUP210, PRKDC, ATF7-NPFF, ERP44, NELFB, RBM18, TMEM160, EIF2B2,
MXD1, ADPGK-AS1, RBBP7, ENSG00000220804, SHLD2, ZMAT5, KCNJ16, HSD17B14, TRAK2, PPAT, PSMB10, SMYD5, DHRS4, PLSCR1, B9D2, THADA, INSIG1, LINC02130, TUBA1B, GOSR2, JUND, MAPK14, VRK1, TSNAX-DISC1, ENSG00000237753,
REXO2, LMNA, SF3B2, PPID, DNAI4, ENSG00000261423, EGLN2, SLMAP, CTR9, MACO1, CEP135, ENSG00000230555, RAB8A, MIR550A1, CCDC175, GPR137, HIKESHI, SYVN1, SEPTIN5, HDAC5, CNBD2, SLC22A11, NOL8, ENSG00000278862, AGK,
ENSG00000259522, KLK8, DNAJB1, RNVU1-21, AC127002.2, CELF5, EXD1, G6PD, ENSG00000184414, SYDE2, ZP3, DLAT, ADAT1, AC084125.1, RNA5SP242, ZNF271P, SELENOI, NAA15, LOC105372430, BTNL12P, ZDHHC20, SNHG16, AGTRAP, MORN4, TEKT1,
RDH10-AS1, ENSG00000279422, KHK, SGK2, ENSG00000253603, LRCH4, RPP40, MYOM3, CA5A, MBD4, DDX47, NEK9, EVI5L, IFT57, MTG1, HYCC1, CPLANE2, PCNX4, CEP19, FOXJ1, IDH1-AS1, UGGT1, ABT1, DCUN1D3, ENSG00000264920,
ZIM2, PTCD1, SLC25A23, HAUS8, GALE, B3GALT6, EI24, AC126773.6, RPL23AP82, WDR73, MKRN1, CYP2R1, IPMK, ENSG00000245958, ADAT3, PHF3, SF3A3, CREBRF, CSTB, RWDD1, ENSG00000273189, FOXN2, IKBKB, ENSG00000259843, YRDC,
ENSG00000240790, ENSG00000237436, LINC01003, FKBP15, IFT56, TNFAIP3, PXMP2, AANAT, ABCC1, ENSG00000262001, CIRBP, SLC35A2, PHF14, EXOSC4, GSTZ1, EEF2KMT, STX10, RPS20, U2SURP-AS1, VPS26C, ENSG00000197943, TXNIP, RAB5C, SOWAHC, VMAC,
LIMS1, PCED1B, PTBP1, SPPL3, SH2B1, ZFR, NDUFAF3, ENSG00000228393, GPT2, PCSK1N, RNF115, OLMALINC, TMEM18, GUCD1, RBM15, BZW2, ALDOC, KDM4C, PSMA3-AS1, STOML1, NDUFA3, PITX1-AS1, RETSAT, ANKRD13A, PLD6,
SUPT4H1, ACAP2, NUCB2, SCAF1, DAGLA, PER3, MYPOP, CLCN3, MIR3649, UROD, AC083843.2, ENSG00000228098, TPBG, RPL10P15, NUPR1, PRDX2, CCZ1, MROH1, FAM222A-AS1, DGUOK, MRPL33, LRRC58, EFCAB7, ZFHX3, GLRX5,
Z98752.4, PTPN1, ENSG00000242797, BMS1, ENSG00000236677, CENPX, ENSG00000250600, PRKRA, ADRM1, CDK4, GHDC, MCRIP2, CNDP2, WDR11-DT, GNL3, PIAS4, SNORD60, NOL7, TICRR, MIR7845, SPRY4, FAM13A, VARS2, AC011450.1, NCKAP1,
USP11, ATP1A1-AS1, DSE, CHEK1, IBA57, THBS3-AS1, PKNOX1, NAA80, CCT2, ENSG00000238123, HABP4, SNRPF-DT, CCDC88A, ENSG00000233806, XRCC3, ZNF512, CLPP, TGS1, RPL5, THUMPD3-AS1, ENSG00000280089, CHRAC1, TIMM17B, NTRK1, ADGB-DT,
UVSSA, SNX12, TAF15, WDR13, FAM117B, ENSG00000260927, TPGS1, COQ7, ENSG00000258924, ZNF460, BUD31, SAMD13, CNOT9, ZNF800, LINC01273, RRAGB, HOXC10, FSD1L, BOLA3-DT, YY1AP1, FZD7, ERI1, AL691403.2, AC245014.3, ENKD1,
NOX5, C14orf93, USPL1, DAD1, C5AR1, PPP1R3E, ASAH1, BUB1B, CCT3, TCF3, DUSP13B, KLF11, EXOC2, LCORL, TSTD2, EEF1D, TAS1R1, CEACAMP10, MRPL12, OVCA2, FUCA2, CUL9, AC010504.1, CDC6, DPP8,
LINC02506, ENSG00000272916, SMG7-AS1, STAG3L5P, COQ4, TNRC6A, AC104472.1, MRPL4, MID1IP1, ENSG00000267518, UTP23, USHBP1, KLHDC4, GPRC5D-AS1, PDCD10, CNN3, SETD1A, MACC1, TEX13A, PRRT1, ADAM10, RBM25, ZNF709, TCIRG1, HES4,
VPS37C, DARS1-AS1, CTU2, PSMG3, CELF3, ATP5F1E, KDM4D, ENSG00000230530, PSMC3, MYO5A, C1orf50, RNF19B, ENSG00000166848, RPL39P28, RALBP1, CNP, GPR137C, ITGB2, ENSG00000229947, RAB36, MTIF2, KIF6, SYS1, NPHP1, RN7SKP168,
RNASEH2A, AL138760.1, DOT1L, ATL3, MIR6781, PNPLA8, CFAP69, MARCHF7, ZNF143-AS1, TUBD1, WDR90, RNU6-841P, TMEM38A, ZNF189, PGM2L1, RNU7-27P, PSMD10, TRMT1L, BAIAP2, HPS3, FRG1-DT, BCL2L13, STK35, POLD2, FGFR4,
KIF23-AS1, ENSG00000115239, NHERF1, GSK3B-DT, ENSG00000124593, TMEM183A, AD000671.3, AKT2, RNVU1-15, MAPK1, SMCR8, ENSG00000214347, ZNF579, AL109811.4, SMAGP, ZNF581, POR, HELQ, AGPAT1, ACSL3, MNS1, LTAP1, RHPN1, SLC22A4, PRSS27,
FBXO30, EIF3B, C21orf91, TMPPE, DPF1, PPIA, LINC03040, C2, CFAP276, ABAT, ANKHD1, WDR36, FOSL1, GAST, ENSG00000259164, SLC15A4, KCNAB2, MRPS33, HUS1, KBTBD4, OIP5, KHSRP, WDR75, RC3H1, SQLE-DT,
RNU6ATAC, CYREN, CSTF1, AC063976.1, RPL18A, SCNN1A, PNKD, AKIRIN1, BOLA3, ARHGAP12, GATB, LRRC40, ENSG00000272502, COMMD9, AFF4-DT, SAT1-DT, MIGA1, NFIX, PHKG2, RC3H1-DT, SNHG29, ZBTB40, UBQLN4, MRPS31, DNAJC28,
LOC105370532, MTG2, DHPS, LINC01016, ENSG00000180385, BCL2L1, TCEANC2, TMEM63A, SPRED2, METTL6, ALKBH7, CSAD, PLS3, DNAAF2, B3GNT2, COMMD7, ENSG00000255104, PDXDC2P, CDH13-AS2, LINC02615, ARFIP1, CYB5B, ENSG00000254091, EEF1A1P23, ZNF280B,
MED14, GNB1L, ACSF3, WASHC2FP, MCM6, AK2, TTLL9, SIRT2, FCRLA, ERCC2, ATP6V0D1-DT, MPV17, STT3B, OTUD6B-AS1, UNK, EXO1, RACK1P1, YJU2, LOC122526780, UQCR11, PIPOX, SAP30BP, ATP5PB, AC132872.1, KCTD5,
NDE1, HBP1, FAM229B, NYAP1, AP002478.2, SNORD54, MTRF1, AURKAIP1, CCNB1, ENSG00000235084, SCAMP3, CCDC14, HSD17B6, SLC31A1, CACUL1, CBY1, MIR210HG, USP42, KLHDC3, LSM7, HMG20B, TOMM40, BMF, NBN, CEP63,
FAM151B, KATNB1, SDHD, PSTK, ARFGAP2, AL449266.1, ZNF337, SLC25A13, DNAJC11, INVS, VAMP3, RAMACL, LINC01353, HSPBAP1, SH3GL1, ENSG00000261348, DOLK, ZNF211, ENSG00000144785, BCCIP, CLN8-AS1, CD46, PNISR, ZNF37BP, ENSG00000274922,
MEMO1P4, EIF1, VPS4B, ANKEF1, AC026691.1, CFAP36, CGGBP1, FUS, ORAI1, QTRT1, MYL12A, ISG20, CFAP99, AC079305.1, HNRNPH2, LYL1, FLVCR1, SPEN, BRMS1L, MIA3, GFOD2, SLC4A2, LARP4, TENT5C, BRME1,
ATP6V0E2, ANKS3, CASZ1, SOD2, TANK, AL049780.2, C20orf204, RPIA, PIGX, MAPKBP1, SRSF9, SH2B3, SCAP, SNX16, MIR320A, RAPH1, GIT1, DNAI1, YIPF3, BARHL1, RNF40, ENSG00000258017, C12orf76, FKBPL, DOCK6,
CHMP1A, SDAD1P1, LINC01572, INPP5B, IER2, POLR2J4, POLR2D, HSCB, NAT8, ITFG2, KAT6B, SCO2, CAMKMT, PER1, GALT, SNX10-AS1, RRAGC, IKBKG, KLHL36, FTO, LINC02669, GBA1, RSPH1-DT, INHBE, NTHL1,
MADCAM1, MIR548AL, MIR4453HG, INAFM1, HNRNPUL2, CNPY2, SNHG8, CIPC, STX18-AS1, ENPP3, DYNC2H1, MRPL40, ZNF616, RNU6-937P, NUP43, TREX1, AC011815.1, QPCTL, ENSG00000256591, SRCAP, FIRRM, OAZ3, P4HB, AC090023.2, TAGAP-AS1,
MMAB, PRANCR, PPM1N, IFT52, AC012313.7, FBXW5, ENSG00000280607, CD37, CCDC150, GTF2F1, VMA22, YARS1, POMT2, MRRF, PTGES3L, TMEM33, UBR2, H2BC6, MIR3913-1, CDC14A, C8orf44, NRDC, ENSG00000232874, PSMF1, OSGEP,
CCP110, KMT5C, TMPO, KMT5A, AC022784.3, ANKRD11, ZFAND3, INTS1, ERLIN2, FOXM1, TIGD6, LNC-LBCS, DNAJB9, AC004771.4, FOXA2, RAI14, DBP, FAAP24, PHYKPL, ACTN1, TMEM237, CBFA2T2, HOMER1, PSMD12, NR1H3,
SRRM2, ENSG00000279407, SIGMAR1, ZNF56P, ZNF354A, HSPB6, METTL15, PPP1R15B, CFAP58, POLG-DT, PPP1R12C, LINC02453, PAWRP1, UTY, CHPF, GPSM3, USP31, LOC124904048, ICA1L, TRMT10A, ZBED6, ARMH1, BANF1, ATP8A1, CCT7,
AC004832.4, ADGRG1, SUCLA2-AS1, HIPK1-AS1, HNRNPK, TFEB, RFNG, PDE7A, FLVCR1-DT, TPRN, SAT1, UICLM, RAB3IL1, CCNG2, VAMP4, ENSG00000278144, TCFL5, LTN1, DUSP18, EIF3H, C10orf95-AS1, FBXO42, ZNF689, PIP5K1B, VIPR1,
AC008667.4, MROH8, AC245041.2, GLO1, FAM21EP, PATZ1, IL2RB, HMGCS1, RSBN1L, C16orf46, RAB40B, CNOT8, PPP2R5A, RNF220, SCAF8, TMEM259, CASTOR3P, HNRNPD, DRC3, NAA50, FAM228B, ZNF841, GNAS, U2SURP, TNIP1,
PGGT1B, RNF146, TMEM116, WASHC2A, EIF1AD, CPSF1, CDH15, SZT2, SEMA3B, PIP4K2B, MAPK11, SMIM7, LPCAT3, AF111167.1, INO80, CYP46A1, ENSG00000252211, WASHC4, LRRC45, NCOA2, C2CD4A, NR1D1, TUBB2A, ATPSCKMT, MED15,
TMEM59, TRIB3, WDR11, AC010976.1, EBAG9, CCDC192, FBRS, CDT1, CDKN1A, ZBED8L, TSACC, ECH1, SMC1A, EFHC1, ADNP, L3HYPDH, MRPS7, MRPS27, AC053503.5, NCAPH, SDR39U1, CCAR1, ZNF410, COG2, IDH1,
ATP6V0E2-AS1, LINC01126, TMED7-TICAM2, TUFM, ANAPC10, ZNF672, AC106744.1, NFE2L1-DT, ENSG00000278952, TMEM68, ITGB3BP, ELMOD2, NOL4L, DCP1A, ARG1, PRR29, EGR1, MTERF4, CFAP20, NQO1, KPNB1, LDHB, RNFT2, ERCC6L2, GFM2,
TASP1, HSPA9, FSCN1, SCRN2, CGB1, RPS9, AC016773.1, TPGS2, KIAA0753, AZIN2, ANKZF1, SLC60A2-DT, USF2, POLE, SMKR1, OPA1, DUS1L, PCSK9, ENSG00000130703, TSR2, AC018761.2, ZSCAN22, PLEK2, HACL2, AP001363.2,
RPUSD2, SESN1, ENSG00000260170, ANKHD1-DT, KAT8, CYP20A1, SOX9, SUGP1, ENSG00000259943, MED13, RNA5SP243, FASN, CCAR2, GLB1L2, ENSG00000224467, NFIA, MIR4309, ENSG00000273047, MIA2, PCK1, DHX9, DUSP6, PRKAR1A, WDTC1, ENSG00000272145,
TADA2B, NAT14, CETN3, RPS13, CFAP418, XRRA1, BPHL, TMF1, PANK4, GATAD2A, MZF1, STOM, JAM3, ENSG00000261029, ALDOA, CHMP4A, ZNF584, CD22, SND1, LINC01270, MIR4803, RBM4B, ODAD3, MED11, LRRC37A3,
STMN3, ENSG00000238166, EXOC7, ENSG00000256861, MRPS31P5, TOM1L2, RMP24, GMFB, TMEM9, FANCI, HRAS, PEG3, YPEL1, OIP5-AS1, TAF8, NALT1, LOC107984948, PGAM1, METTL5, RPL12, MIMS1, LINC00052, ABCA17P, USP28, FAM114A2,
APOA2, ANKIB1, ATP5F1D, LGMN, COPS2, ZNF286B, ZNF430, UBAP2L, ARL6IP1, AC013762.1, RAB40C, DENND6A-DT, AL139424.1, C1orf159, HDAC2, RAB4B, ATP5PD, SNHG17, MICU1, CDK5, SLBP, PARL, CSRNP2, MRPL2, LIPG,
FMR1-AS1, DDX39B, AC005332.4, NDUFA7, TMEM170B, ARHGAP1, H2AJ, ENSG00000276685, MKS1, EED, PEX16, RNF166, ENSG00000227515, UBTF, AC114271.1, MAPT, NME7, C19orf44, RMI1, ENSG00000264772, ENSG00000267001, ANO3, MAPRE1, HK2-DT, YPEL2,
SEC22B, TXNDC16, SRI, YJU2B, DNAJC9-AS1, MEA1, TBX3, ORAI3, USP39, TAF1, C17orf75, CREB3L3, LINC02980, SAE1, ZNF687-AS1, AP3D1, ENSG00000264538, CISTR, PCSK4, ZBTB35, CENPP, NR2C2, DYRK1A, GPR35, NSRP1,
TCAM1P, BRAT1, CARMIL2, MARF1, ZMYM4, CMC2, PDPR2P, H2BC26, MAT2A, PSMD14-DT, LINC03015, ZFYVE28, AL009181.1, C2orf76, ERP29, UQCRQ, YOD1, ATG4A, RC3H2, FMC1-LUC7L2, CD55, MTM1, SRPRB, ENSG00000223935, SLC38A2-AS1,
CCDC12, HMGB1, RPSAP31, PODNL1, BBC3, STK17A, AC073896.4, GMPPB, COMMD4, KAT5, RAB28, KNOP1, UFD1-AS1, COA1, KLF13, AL035420.3, DCK, CPLX2, RRP15, AC092944.1, ABITRAM, TRIM41, GLUL, VTRNA1-1, LSG1,
ENSG00000266904, STAT1, LINC02307, CSF2RA, PEX12, BAIAP2L1, WIPI1, FOS, NDUFS3, ICMT, ENSG00000274086, TLCD1, LMBRD1, ZNF674-AS1, PICALM, MIR3684, MAFK, DSTN, DHX8, RNF157-AS1, DEPDC5, PAQR8, ENSG00000277602, SPNS1, HAAO,
IARS1, COQ8A, ZFYVE1, KIF18A, EIF2B1, ENSG00000263748, MED23, XYLB, BHLHE40, RNA5SP60, POLR1E, AAMP, FLCN, MITF, SNRNP200, AC091212.1, ZSCAN25, CFAP61, ENSG00000273299, GPKOW, MAP4K5, MARCHF9, DNAJB12, CFAP298, ZIC3,
ARL2BP, PTGES3L-AARSD1, BIRC5, TSPAN17, ZNF674, ATG101, TRPV2, AC135048.3, OGA, MED9, ACAA1, RAB7A, NCOA3, CAPZA2, AP000347.2, ARMC10, TUBE1, KCTD10, HSD17B7, ZNF526, VASP, LCP1, KRIT1, NDST2, SH2D3C,
GNA13, ENSG00000283580, POLR2L, CTNNAL1, AC005280.1, ZSCAN5A, RNF11, PSMB9, NAA60, ZFAND3-DT, ENSG00000267396, SDCBP2-AS1, ZNF185, ENSG00000261553, AC008738.1, ZNF281, FDX2, SASH1, PSAP, VAMP7, CDKN2C, SPTBN1, IGLV6-57, ZNF280D, ZKSCAN5,
EEA1, RNF222, EXOG, STARD10, ELOVL6, TMEM209, RERE, STAG3, LEMD3, MRPL9, PRKCSH, HNRNPR, TSPAN3, GFER, LINC01970, TMEM268, GTF2H3, MKNK2, USP35, SPATA20, MIIP, DNAAF11, CHTF8, LRRC74B, TASOR2,
RWDD3, GDF9, AC010761.6, MIR3188, YTHDC2, UBE2D4, ZNF790-AS1, NSMCE2, SMARCD2, AC079447.1, SPATA6, CPEB4, ENSG00000204055, ZNF639, TTC33, RNVU1-22, TIMM29, MAPK8IP3, TCEANC, TRAPPC2L, RRM1, WBP2, NTAQ1, ENSG00000245904, UBN1,
LRSAM1, VPS33A, LPAR2, CNPPD1, JMJD4, KIAA2013, UBE2S, MAGED1, RPL37AP9, PURB, CLTC, CPT1B, FAM86FP, IQGAP3, TMEM208, AMDHD2, AC087623.2, BRWD1, CFAP54, GTF3C3, E2F3, PDHA1, TOMM22, KCNIP2-AS1, INTS5,
EHHADH, PRODHLP, CKS2, ENSG00000225975, BRD3OS, USP48, ENSG00000283563, ANGPTL8, CLIC1, BLTP3A, ZNF143, ENSG00000215447, C5orf34, CFAP144, PAXIP1-DT, DPH7, PTP4A2, DXO, TRAF7, RPL27, PARK7, RND2, ENSG00000224311, TTLL1, ZDHHC1,
SREBF1, DPP3, SETD5, LRRC49, SLC35H1, TAF1B, XPNPEP3, DHRS4-AS1, IFRD1, HYAL2, EIF4A1, TMEM198B, CDR2, AL031665.2, TACC1, AP001412.1, SIK3, STRADB, SNTA1, EIF2AK3, ZNF26, TNS2-AS1, PUM1, NSG2, PPP2R5B,
AC073842.2, MIR3122, HSF2BP, ABCA3, ENSG00000246263, PSMC4, DDOST, FAM76A, LOC105379327, RANBP3-DT, ARPC5L, IQCK, ST13, AC012615.1, RALB, ERO1B, MRPL46, ACAT2, HOMEZ, HMGCL, DOCK4, RASGEF1C, HSD17B8, SERPINA6, BIRC6,
CFAP58-DT, PRPF40B, SOS1, AL355001.2, GPRC5C, ZNF341-AS1, RNU6-781P, TMED5, STX18, CASP9, ADGRF3, ATP6V0C, ZSWIM4, LINC02851, KLC4, SLC31A2, HEXIM1, IMP3, EFNA3, ACACA, RNA5SP21, SCLY, BANP, HLA-DMA, ARVCF,
MRPS24, PNPLA3, NIT2, ZNF655, IL17D, JPX, AC092720.1, DHX57, LINC01431, MIR3609, PFDN4, TCP11L2, CEP290, GALNT11, CPAP, NUDT17, LINC03100, LOC105371430, TIMMDC1, MVD, NPPB, HSPH1, TMX4, LINC00881, GTF2H5,
HLF, PITX1, CLNS1A, STK32C, SMNDC1, SNX29, AC242426.2, GRN, NDRG4, ENSG00000227589, AL031848.1, AL391097.1, CCDC146, SEC22C, ARIH2, PLCG1-AS1, SAP18, CDK13, PPP3CA-DT, NR6A1, GPR199P, NKAIN4, SRCIN1, ILF3, YBX1,
PHB1, LOC124900339, FTL, PGAM5, MIR4638, RHOD, AL008635.1, TUT4, CCDC9, KIAA0319, GLT8D1, PREPL, GANC, TXNL1, RHBDD2, PDXK, RAB31, RNU6-1160P, GTF3C1, SGO1, AC093503.1, SCAF11, CFAP74, ENSG00000249085, SYP,
RUNDC1, ODAD1, LINC00870, Y_RNA, IMPDH1, COPB2-DT, HRCT1, CHCT1, MRPL24, ENSG00000278013, LOC124904795, ZNF768, ENSG00000251151, PPARGC1B, STMN1, ENSG00000256950, CHD9, ZNF451, TMED7, SYNCRIP, KCNQ2, AC099524.1, LRRC27, TM7SF2, ZNF337-AS1,
ZFP1, H4C8, DGCR8, INO80B, SIRT6, LTO1, ENSG00000224032, SYCE2, TIGD5, TF, CYBRD1, FAM3A, AZIN1, CNIH2, RNVU1-2A, NUP37, CTDP1, EFCAB14, SPHK2, ENSG00000223635, PLA2G3, ZNF594-DT, H2AC1, ENSG00000229539, DHCR7-DT
